negative regulation of renin secretion into blood stream
Mus musculus, Gene Ontology annotations

Any process that stops, prevents or reduces the frequency, rate or extent of renin secretion into blood stream.

Identifier: GO:1900134
Synonyms: down regulation of renin release into blood stream; down regulation of renin secretion into blood stream; down-regulation of renin release into blood stream; down-regulation of renin secretion into blood stream; downregulation of renin release into blood stream; downregulation of renin secretion into blood stream
Parent terms: is a negative regulation of protein secretion; is a regulation of renin secretion into blood stream
Regulates: negatively regulates renin secretion into blood stream
Aspect: biological process
Evidence codes: IDA direct assay; IEA electronic annotation; ISO sequence orthology

Genes annotated directly (2):
- F2r (coagulation factor II thrombin receptor): involved in, IDA PMID:21859963
- Pde1c (phosphodiesterase 1C): involved in, IDA PMID:19741056; ISO; IEA
